# MHC class I receptor activity

Organism: Canis lupus familiaris
Source: Gene Ontology annotations
Aspect: molecular function
Evidence codes: IEA electronic annotation

Combining with an MHC class I protein complex to initiate a change in cellular activity. Class I here refers to classical class I molecules.

Genes annotated directly (1):
- MFSD6 (major facilitator superfamily domain containing 6): enables, IEA

Further genes annotated to more specific terms (8):
- A0A8I3MLE4
- A0A8I3RS37
- A0A8I3RS62
- CTSH (cathepsin H)
- KLRD1 (killer cell lectin like receptor D1)
- LOC484306 (leukocyte immunoglobulin-like receptor subfamily B member 3)
- LOC484309 (leukocyte immunoglobulin-like receptor subfamily A member 6)
- LOC611446 (leukocyte immunoglobulin-like receptor subfamily A member 6)

Identifier: GO:0032393
Parent terms: is a transmembrane signaling receptor activity; is a immune receptor activity
Child terms with annotated genes: inhibitory MHC class I receptor activity (6); activating MHC class I receptor activity (2)
